# regulation of transcription by RNA polymerase II (part 1 of 2)

Organism: Homo sapiens
Source: Gene Ontology annotations
Aspect: biological process
Further genes annotated only to more specific terms: 1030
Evidence codes: EXP inferred from experiment; IBA biological aspect of ancestor; IDA direct assay; IEA electronic annotation; IGI genetic interaction; IMP mutant phenotype; IPI physical interaction; ISS sequence or structural similarity; NAS non-traceable author statement; TAS traceable author statement

Any process that modulates the frequency, rate or extent of transcription mediated by RNA polymerase II.

Genes annotated directly (306):
- TAF6: involved in, IDA PMID:9603525
- HIRA: involved in, TAS PMID:9731536
- CREB1: involved in, NAS PMID:20102225; IBA; IEA
- SMARCD3: involved in, NAS PMID:11263494; NAS PMID:17340523; IMP PMID:17363140; NAS PMID:17920018; 1 more
- ATF2 (activating transcription factor 2): involved in, IDA PMID:19861239; NAS PMID:20102225; NAS PMID:23661758; NAS PMID:28186491; 1 more
- HSF1: involved in, IDA PMID:7760831; IBA
- KAT2A (lysine acetyltransferase 2A): involved in, IDA PMID:22055187; TAS PMID:8552087; IDA PMID:9603525
- ENY2: involved in, IDA PMID:9603525; IBA
- SYK: acts upstream of or within, IMP PMID:23071339
- ELP4: involved in, IDA PMID:11818576
- JUNB: involved in, NAS PMID:20102225; NAS PMID:23661758; TAS PMID:2513129
- NFATC3: involved in, TAS PMID:7749981
- ZZZ3: involved in, IDA PMID:22055187
- STAT5B: involved in, TAS PMID:8631883; IBA
- PITX2: acts upstream of or within, IDA PMID:15385555; IDA PMID:23975681 | involved in, IBA
- TARBP1: involved in, TAS PMID:8846792
- NR2F2 (nuclear receptor subfamily 2 group F member 2): involved in, TAS PMID:1899293
- DPF1: involved in, NAS PMID:17920018
- STAT3: involved in, TAS PMID:7512451; ISS; IBA
- MYF5: involved in, TAS PMID:2311584; IBA
- STAT1: involved in, IDA (part of cell surface receptor signaling pathway via JAK-STAT) PMID:28753426; IBA
- HNF4G: involved in, TAS PMID:8622695
- DDX5: involved in, IMP PMID:24275493
- ACTB: involved in, NAS PMID:11263494; NAS PMID:17340523; NAS PMID:17920018; NAS PMID:18809673; 1 more
- ARNT: involved in, NAS PMID:23033253; NAS PMID:23434853; IBA
- BPTF: involved in, IMP PMID:10575013; IEA; IBA
- MED17: acts upstream of or within, IDA PMID:9989412 | involved in, TAS PMID:9989412; IEA; IBA
- BRCA1: involved in, TAS PMID:10910365; IMP PMID:9662397
- CCNH: involved in, IDA PMID:9852112; IEA
- HLF: involved in, NAS PMID:23661758; IEA
- CHD5: involved in, IMP (part of cell fate commitment) PMID:23948251
- KDM1A: involved in, IMP PMID:16079795
- TCF7L2: involved in, IDA PMID:9727977; IBA; IEA
- MBD3L2: involved in, IDA PMID:15701600
- FOS: involved in, TAS PMID:10918580; NAS PMID:20102225; NAS PMID:23661758; IDA PMID:8628277; 3 more
- CEBPA: involved in, NAS PMID:20102225; NAS PMID:23661758; IBA
- TCF7: involved in, TAS PMID:1569101; IBA
- UBP1: involved in, IDA PMID:10644752; IEA; IBA
- ATF6B: involved in, NAS PMID:23661758; IBA
- BRD2: involved in, IDA PMID:28262505; IBA
- BAZ1B: involved in, NAS PMID:10662543
- TCF15 (transcription factor 15): involved in, TAS PMID:8825648; IBA
- ERCC2: involved in, IDA PMID:8692842
- POU3F2: involved in, IEA; ISS; IBA
- FOSL1: involved in, TAS PMID:10918580; NAS PMID:23661758; NAS PMID:28186491; IEA; 1 more
- NFE2L1: involved in, NAS PMID:20102225; NAS PMID:23661758; TAS PMID:9826775; IEA; 2 more
- ATF4: involved in, NAS PMID:20102225; NAS PMID:23661758; NAS PMID:28186491; IBA
- DGKQ: involved in, IDA PMID:17664281
- FOXK2: involved in, TAS PMID:1909027; IBA
- CNOT2: involved in, NAS PMID:10637334
- TAF1L: involved in, IDA PMID:12217962
- SMARCC1: involved in, NAS PMID:11263494; NAS PMID:17340523; NAS PMID:17920018; NAS PMID:18809673; 2 more
- MAFF: involved in, NAS PMID:23661758; IBA
- MTF1: involved in, TAS PMID:3208749
- MED27: acts upstream of or within, IDA PMID:9989412 | involved in, TAS PMID:9989412; IBA
- ATF1: involved in, IDA PMID:1655749; NAS PMID:1655749; IBA
- PHF10: involved in, NAS PMID:17340523; NAS PMID:18809673; IBA
- PHB2: involved in, IMP PMID:18629613
- ARID1B: involved in, NAS PMID:11263494; NAS PMID:17340523; NAS PMID:17920018; IBA
- NOTCH1: involved in, ISS (part of cardiac muscle cell myoblast differentiation)
- ZNF579: involved in, IDA PMID:32096311
- ATF5: involved in, NAS PMID:20102225; NAS PMID:23661758; IBA
- NFE4: involved in, IMP PMID:16263792
- BAZ2B: involved in, NAS PMID:10662543; IBA
- CRK: involved in, TAS PMID:10748058
- BATF3: involved in, NAS PMID:20102225; NAS PMID:23661758; IEA; IBA
- SMARCB1 (SWI/SNF related BAF chromatin remodeling complex subunit B1): involved in, NAS PMID:11263494; NAS PMID:17340523; NAS PMID:17920018; NAS PMID:18809673; 3 more
- ID2: involved in, IMP (causally upstream of regulation of G1/S transition of mitotic cell cycle) PMID:16311606; IEA
- TAF10: involved in, IDA PMID:9603525
- RUNX1: involved in, IDA PMID:20483917; IBA
- ELOC: involved in, TAS PMID:7660129
- ACTL6B: involved in, NAS PMID:11263494; NAS PMID:17920018; NAS PMID:18809673; NAS PMID:29374058; 2 more
- CTDSP1: involved in, IDA PMID:12721286
- ARRB1: involved in, IMP PMID:16325578
- MYOD1: involved in, TAS PMID:1846704; IBA
- DR1: involved in, IDA PMID:22055187
- PBRM1 (polybromo 1): involved in, NAS PMID:18809673
- TBX3: involved in, TAS PMID:9207801; IBA
- MAX: involved in, IDA PMID:8425218; IEA
- ATXN7: involved in, IDA PMID:9603525
- TAF2: involved in, IDA PMID:9603525
- TADA2A (transcriptional adaptor 2A): involved in, IDA PMID:22055187; TAS PMID:8552087; IEA; IBA
- SMARCD2: involved in, NAS PMID:11263494; NAS PMID:17920018; NAS PMID:18809673; NAS PMID:8804307; 1 more
- ASCL4: involved in, NAS PMID:15475265; IBA
- POU2F3 (POU class 2 homeobox 3): involved in, TAS PMID:10473598; IBA; IEA
- TAL1: involved in, IEA; ISS; IBA
- CEBPB: involved in, IDA PMID:18647749; NAS PMID:20102225; ISS; IBA; 1 more
- IRF1: involved in, IDA PMID:28970238; IBA
- TAF12: involved in, IDA PMID:9603525
- TEAD3: involved in, TAS PMID:9148898; IBA
- VEGFA: involved in, IMP PMID:18093989
- ZNF618: involved in, NAS PMID:27129234
- PRKAR1A: involved in, TAS PMID:1832337
- BATF: involved in, NAS PMID:20102225; NAS PMID:23661758; IEA; IBA
- BACH2: involved in, NAS PMID:23661758; IBA
- STOX2: involved in, NAS PMID:34673265; IEA
- NRF1: involved in, TAS PMID:8034649; IEA; IBA
- DDIT3: acts upstream of or within, IDA PMID:14667815 | involved in, EXP PMID:18534616; NAS PMID:20102225; NAS PMID:23661758; IDA PMID:8622660
- BMAL2: acts upstream of or within, IDA PMID:12055078 | involved in, IBA
- NFYB: involved in, IDA PMID:9419421; IBA
- CREG1: involved in, TAS PMID:9710587
- TBX19: involved in, TAS PMID:9888994; IBA
- SOX21: involved in, NAS PMID:10441749
- SMARCD1: involved in, NAS PMID:11263494; NAS PMID:17340523; NAS PMID:17920018; NAS PMID:18809673; 3 more
- FOXP3: involved in, IDA PMID:16652169; IBA
- TAF5: involved in, IDA PMID:9603525
- MED6: involved in, TAS PMID:10024883; IEA; IBA
- NFKB1: involved in, IDA PMID:34721373
- BCL7A: involved in, NAS PMID:18809673; NAS PMID:29374058
- FOXR1: involved in, IDA PMID:34723967
- DEK (DEK proto-oncogene): involved in, TAS PMID:9050861
- SMARCA2: involved in, NAS PMID:11263494; NAS PMID:17340523; NAS PMID:17920018; NAS PMID:29374058; 1 more
- GRHL2: involved in, IDA PMID:23254293; IEA; IBA
- NFIL3: involved in, NAS PMID:1655749; NAS PMID:23661758
- DDX17 (DEAD-box helicase 17): involved in, IMP PMID:24275493
- TP53: involved in, IDA (has input LRP1; part of DNA damage response) PMID:30089260
- YEATS2 (YEATS domain containing 2): involved in, IDA PMID:22055187; IBA
- ZNF354A: involved in, TAS PMID:9919311; IBA
- ZNF689: involved in, IDA PMID:33468658; IBA
- STAT2: involved in, TAS PMID:9020188; IBA
- SMARCC2: involved in, NAS PMID:11263494; NAS PMID:17340523; NAS PMID:17920018; NAS PMID:18809673; 1 more
- ARID2: involved in, NAS PMID:18809673
- RUNX2: involved in, IDA PMID:20591170; IBA
- SPIB: involved in, TAS PMID:1406622; IEA; IBA
- AHR: involved in, IDA PMID:15681594; IDA PMID:32818467; IBA
- SEBOX: involved in, NAS PMID:34673265
- SUPT3H: involved in, IDA PMID:9603525; TAS PMID:9787080; IEA
- MAFB: involved in, NAS PMID:23661758; IBA
- CIAO1: involved in, TAS PMID:9556563
- MT-RNR1: involved in, IDA PMID:29983246
- DHX9: involved in, IMP PMID:9662397
- INSIG2: involved in, NAS PMID:12242332
- ATF3: involved in, NAS PMID:20102225; NAS PMID:23661758; NAS PMID:28186491; IDA PMID:8622660; 2 more
- ZNF750 (zinc finger protein 750): involved in, IDA PMID:37115925
- MYF6: involved in, TAS PMID:2311584; IBA
- DPF2: involved in, NAS PMID:18809673
- HOXC5: involved in, TAS PMID:1346761; IBA
- MAFG: involved in, NAS PMID:23661758; IBA
- CBFB (core-binding factor subunit beta): involved in, IDA PMID:20483917; IDA PMID:20591170; IBA
- BCL7C: involved in, NAS PMID:18809673; NAS PMID:29374058
- BACH1: involved in, NAS PMID:1655749; NAS PMID:20102225; NAS PMID:23661758; IBA
- INHBA: involved in, IDA PMID:11948405
- DBP: involved in, NAS PMID:23661758; TAS PMID:8786133; IEA
- TBX1: involved in, NAS PMID:9268629; ISS; IBA
- YY2: involved in, IDA PMID:16260628; IBA
- TADA3: involved in, IDA PMID:22055187; IDA PMID:9603525; TAS PMID:9674425; IBA
- MED21: involved in, TAS PMID:8598913; IBA
- MED20: involved in, TAS PMID:9933582; IEA; IBA
- PRKCB: involved in, IMP PMID:20228790
- FOXE1: involved in, IMP PMID:12165566; IMP PMID:16882747; IMP PMID:20094846; IMP PMID:20484477; 3 more
- SREBF1: involved in, NAS PMID:12242332; IDA PMID:32322062; IDA PMID:32432943; TAS PMID:8156598; 1 more
- TCF12: involved in, TAS PMID:8163514; IBA
- CEBPD (CCAAT enhancer binding protein delta): involved in, NAS PMID:20102225; IBA
- ARID1A: involved in, NAS PMID:11263494; NAS PMID:17340523; NAS PMID:17920018; NAS PMID:18809673; 2 more
- ATP2B4: involved in, IMP PMID:19287093
- ANKRD2: acts upstream of or within, IDA (part of response to oxidative stress) PMID:24434510 | involved in, IBA
- ELF2 (E74 like ETS transcription factor 2): involved in, IDA PMID:14970218; IDA PMID:8756667; IEA; IBA
- NFATC2: involved in, NAS PMID:9510247
- BICRAL: involved in, NAS PMID:29374058
- ELP2: involved in, TAS PMID:11714725
- BARD1: involved in, TAS PMID:35351360
- HOXC6: involved in, TAS PMID:8870653; IBA
- MED26: involved in, IDA PMID:15989967; TAS PMID:9989412; IEA; IBA
- RUNX3: involved in, IDA PMID:20591170; IBA; IEA
- CAMK2D: involved in, TAS PMID:23283722
- USF1: involved in, IDA PMID:2249772; IBA
- SMARCAL1: involved in, IMP PMID:18974355
- NEUROG1 (neurogenin 1): involved in, TAS PMID:8816493
- ZIM2 (zinc finger imprinted 2): involved in, NAS PMID:34673265
- PPARD: involved in, TAS PMID:1333051; IDA (part of cellular response to nutrient levels; part of energy homeostasis) PMID:35675826
- SNF8: acts upstream of or within, IDA PMID:10419521 | involved in, TAS PMID:10419521
- NANOGNB: involved in, NAS PMID:34673265
- BRIP1: acts upstream of or within, IDA PMID:14504288
- SIRT7: involved in, IDA PMID:28426094
- MED16: involved in, NAS PMID:10198638
- TRRAP: involved in, IDA PMID:9603525
- MAF: involved in, NAS PMID:23661758; IBA
- FUS: involved in, IDA PMID:25453086
- XBP1: involved in, NAS PMID:23661758
- NFYC (nuclear transcription factor Y subunit gamma): involved in, TAS PMID:10446203; IDA PMID:9419421; IBA
- SS18: involved in, NAS PMID:29374058
- SGF29: involved in, IDA PMID:22055187
- NEUROD2: involved in, TAS PMID:8816493
- STOX1: involved in, IMP (occurs in trophoblast cell) PMID:24738702; NAS PMID:34673265; IEA
- CEBPE: involved in, NAS PMID:23661758; NAS PMID:28186491; IBA
- RELA: involved in, IDA PMID:1406630
- ACTL6A (actin like 6A): involved in, NAS PMID:11263494; NAS PMID:17340523; NAS PMID:18809673; NAS PMID:29374058; 2 more
- OGT: involved in, IMP PMID:26678539
- BRD9 (bromodomain containing 9): involved in, NAS PMID:29374058; IBA
- NFE2L3: involved in, NAS PMID:20102225; NAS PMID:23661758; IEA; IBA
- ELP3: involved in, IDA PMID:11818576
- MED23: involved in, TAS PMID:9989412; IBA
- SKIDA1: involved in, NAS PMID:34673265
- CDK19: involved in, IDA PMID:25344755
- RBPJ: involved in, IEA; ISS (part of cardiac muscle cell myoblast differentiation)
- MYCN: involved in, TAS PMID:3796607; IBA
- SFRP5: involved in, IMP PMID:19957335
- BICRA: involved in, NAS PMID:29374058
- PHOX2B: acts upstream of or within, IDA PMID:32094113 | involved in, IBA
- TEAD4: involved in, TAS PMID:8921372; IBA
- USP22: involved in, IDA PMID:9603525; IBA
- FOXN1 (forkhead box N1): involved in, TAS PMID:10767081; IBA
- NOBOX: involved in, IDA PMID:27798098; IEA; IBA
- BRD4: acts upstream of or within, IMP (part of G1/S transition of mitotic cell cycle) PMID:18039861 | involved in, IBA
- JUND (JunD proto-oncogene, AP-1 transcription factor subunit): involved in, TAS PMID:1903194; NAS PMID:20102225
- PKN1: involved in, IDA PMID:12514133; IMP PMID:18066052
- CITED1: involved in, TAS PMID:9434189
- IKZF3: involved in, TAS PMID:10552935; IBA
- TIAL1: involved in, TAS PMID:9207209
- SOX10: involved in, TAS PMID:9722528
- RUVBL1: involved in, TAS PMID:9813143; IBA
- SMARCA4 (SWI/SNF related BAF chromatin remodeling complex subunit ATPase 4): involved in, NAS PMID:11263494; NAS PMID:17340523; NAS PMID:17920018; NAS PMID:18809673; 2 more
- SMAD3: involved in, IDA PMID:21947082
- SMARCE1: involved in, NAS PMID:11263494; NAS PMID:17340523; NAS PMID:17920018; NAS PMID:18809673; 2 more
- GSC2: acts upstream of or within, IDA PMID:9700206 | involved in, TAS PMID:9441739; IBA
- WDR5: involved in, IDA PMID:22055187; IBA
- ATF6: involved in, TAS PMID:10564271; NAS PMID:23661758; IBA
- BATF2: involved in, NAS PMID:23661758; IEA; IBA
- ZNF711: involved in, ISS PMID:32406922
- INSIG1: involved in, NAS PMID:12242332
- FOSL2: involved in, NAS PMID:20102225; TAS PMID:8954781; IEA; IBA
- TAF5L: involved in, IDA PMID:9603525
- HNF4A: involved in, IDA PMID:10330009; IDA PMID:12911579; IMP PMID:18163890
- ZNF76: involved in, TAS PMID:9705341; IBA
- EPAS1: involved in, NAS PMID:23434853; IBA
- PHOX2A: acts upstream of or within, IDA PMID:32094113 | involved in, IBA
- CAMTA2: acts upstream of or within, IDA PMID:16678093 | involved in, IBA
- PSMC5: involved in, IDA PMID:7870181
- YY1: involved in, IDA PMID:15329343; IBA
- TAF7: involved in, IDA PMID:9603525; IBA
- MNAT1: involved in, IDA PMID:10801852; IMP PMID:8692842; IDA PMID:9852112
- SOS1: involved in, IDA PMID:23027131
- STAT5A: involved in, TAS PMID:8631883; IBA
- SOX15: involved in, TAS PMID:9540826
- BAZ1A: involved in, NAS PMID:10662543
- NFYA: involved in, IDA PMID:9419421; IBA
- CLOCK: involved in, TAS PMID:10198158; IBA
- ZBTB7A (zinc finger and BTB domain containing 7A): involved in, IDA PMID:14701838; IDA PMID:17595526; IMP PMID:26455326; IBA
- SOD2: involved in, IMP PMID:9393747
- ATF7: involved in, NAS PMID:20102225; NAS PMID:23661758; IBA
- RNF14 (ring finger protein 14): involved in, TAS PMID:10085091
- SUB1: involved in, IDA PMID:8062391
- TAF9 (TATA-box binding protein associated factor 9): involved in, IDA PMID:9603525
- IRF2: involved in, IDA PMID:28970238; IBA; IEA
- FSTL3: involved in, IDA PMID:11948405
- SOX17: involved in, ISS (part of cardiogenic plate morphogenesis; part of endodermal cell fate specification; part of embryonic heart tube morphogenesis; part of endodermal cell fate specification; part of embryonic foregut morphogenesis); IEA
- APP: involved in, IGI with APP, APP (has input MME; occurs in neuron; causally upstream of regulation of amyloid-beta clearance) PMID:19057576
- CEBPG: acts upstream of or within, IDA PMID:16255782 | involved in, NAS PMID:20102225; NAS PMID:23661758; IBA; IEA
- TAF4: involved in, IDA PMID:9603525
- TFDP1: involved in, TAS PMID:8405995; IBA
- NR1H4: involved in, IDA PMID:10334992
- ZBTB46: involved in, IDA PMID:29884909; IEA
- RAD21: involved in, IDA PMID:19468298
- KAT14: involved in, IDA PMID:22055187
- UHRF2: involved in, NAS PMID:27129234
- FOXO6: involved in, ISS (has input CRYM; has input GRP; occurs in layer of hippocampus); IBA; IEA
- MED14: involved in, TAS PMID:9989412; IEA; IBA
- SP4: acts upstream of or within positive effect, IDA PMID:7559627 | involved in, IDA PMID:12560508; IBA
- HRAS: involved in, IDA PMID:23027131
- HCFC2: involved in, TAS PMID:10196288; IEA
- SREBF2: involved in, NAS PMID:12242332; IDA PMID:32322062
- SCAP: involved in, NAS PMID:12242332; IDA PMID:32432943
- SNW1: involved in, TAS PMID:9632709
- CREBZF: involved in, IDA PMID:10871379; NAS PMID:23661758
- DPF3: involved in, NAS PMID:11263494; NAS PMID:17920018
- CREB3: involved in, NAS PMID:20102225; NAS PMID:23661758; IBA
- URI1: involved in, IMP PMID:9819440
- HMGB2: involved in, IDA PMID:7797075
- SCAND2P: involved in, NAS PMID:34673265
- SP7: involved in, IBA; ISS PMID:11792318
- SOX30: involved in, IDA PMID:10359848; IBA
- ATXN7L3: involved in, IDA PMID:9603525; IBA
- TFCP2: involved in, IDA PMID:16263792; TAS PMID:8157699; IEA
- CDK2AP1: involved in, IDA PMID:20523938
- ZNF367: acts upstream of or within, IDA PMID:15344908 | involved in, IBA
- BRD7: acts upstream of or within, IDA PMID:12489984 | involved in, NAS PMID:18809673; IBA
- TEF: involved in, TAS PMID:7835883; IEA
- PGBD1: involved in, NAS PMID:34673265
- HIF1A: involved in, NAS PMID:23033253; IBA
- TBX10: involved in, TAS PMID:9545502; IBA
- HDAC1: involved in, IGI with APP, APP (has input MME; occurs in neuron; has input MME; occurs in endothelial cell of umbilical vein) PMID:19057576
- BBS7: acts upstream of or within, IPI with RNF2 PMID:22302990
- JUN: involved in, IDA PMID:17283046; NAS PMID:20102225; NAS PMID:23661758; IDA PMID:8628277; 1 more
- CCNC: involved in, IDA PMID:25344755; IEA
- CUX1: involved in, TAS PMID:1301999; IBA
- MBIP: involved in, IDA PMID:22055187
- SP2: involved in, TAS PMID:1341900; IBA
- TAF6L: involved in, TAS PMID:9674425
- ZEB1: involved in, TAS PMID:8138542; IBA
- FOXA2 (forkhead box A2): involved in, IDA PMID:12911579; IBA
- THRA: involved in, IDA PMID:18052923
- TFAP2C: involved in, TAS PMID:9113991
- ELOA: involved in, TAS PMID:7660129
- KLF9: involved in, TAS PMID:1356762; IBA
- UTF1: involved in, TAS PMID:9748258
- NFE2: involved in, NAS PMID:20102225; NAS PMID:23661758; IEA; IBA
- HNF1A: involved in, IDA PMID:10330009; IEA; IBA
- NFE2L2: involved in, NAS PMID:23661758; IEA; IBA
- TFCP2L1: involved in, IDA PMID:10644752; IEA; IBA
- ZNF143: involved in, TAS PMID:9566884; IEA
- TTC21B: acts upstream of or within, IMP PMID:22302990
- BCL7B: involved in, NAS PMID:18809673; NAS PMID:29374058
- MED7: acts upstream of or within, IDA PMID:9989412 | involved in, TAS PMID:9989412; IEA; IBA
- HIF3A: involved in, IDA PMID:11573933; IBA
- KLF7: involved in, TAS PMID:9774444; IBA
- SAP18: involved in, TAS PMID:9150135

Genes annotated directly: involved in, IBA (973):
ZNF419, ZSCAN30, CSRNP1, RFX7, PURG, ZNF324B, ZNF780A, MIDEAS, HOXC13, HOXA5, ZNF704, AEBP2, KLF15, ZNF202, EBF2, ZNF415, HSFX1, ZFHX4, NKX1-2, GLI2, HIC1, ZNF606, ZNF624, CTBP1, ZNF410,
ZNF292, TRIM33, ZNF705G, HR, ZNF354C, ZNF641, ZNF510, FOXO4, GBX2, TRERF1, ZNF696, GLI1, ZNF396, MAFK, GLIS3, CAMTA1, ZNF554, ALX4, EN2, SP140, PIAS4, HDX, OVOL1, KAT7, ZNF773,
RAI1, ZNF135, ZNF665, RFX8, SMAD9, ZNF587, ZNF684, ZNF555, ZNF121, ZNF749, PAX1, ZNF625, ONECUT3, ZNF623, SIX6, ZBTB22, ZNF107, ESX1, VGLL2, ZNF667, BRPF3, ZFHX2, ZHX1, ZNF740, ZMIZ1,
ZNF780B, NR3C2, ARNT2, ZNF441, ZNF774, NKRF, ZIC5, MKX, IRX3, VAX2, ZNF468, ZFP41, PITX1, IKZF5, VEZF1, ZNF799, ZNF383, RFX5, HOXB7, ZFP14, TBX4, CTCFL, TRIM66, LHX1, NRL,
USP27X, MXI1, DUX4L4, ZNF229, HSF5, SIM1, ZSCAN32, FOXD4, ZNF443, ZNF154, ONECUT1, ZNF317, ZFP2, ZNF518A, FOXG1, ZNF596, ZNF668, TCF7L1, IRX6, IRF3, ZNF707, FOXP1, ZNF276, ZNF619, ZNF763,
EOMES, BBX, ZNF557, MAZ, PHIP, ZNF586, ZNF286B, SIM2, ZNF333, SMAD5, ZNF581, ZNF710, PRDM16, LHX3, KLF5, ZBTB16, SHOX, DUXB, ZNF75D, HBP1, ZNF490, IRF7, ZSCAN5A, BHLHA9, ZNF19,
HHEX, ZNF10, ZBTB9, ZNF728, FOXQ1, ZIM3, GFI1, SMAD6, ZNF140, ZNF578, ZNF683, KLF12, SIX3, CREBRF, HSFX4, CIC, JADE2, RBAK, PEG3, ZNF491, ZNF296, HOXB9, ZNF236, ZNF436, ZNF566,
ZEB2, ZNF791, HOXC11, ZNF256, ZHX3, BMAL1, ZFP3, NKX3-2, ZFP57, ZNF442, ZFP69B, MSX1, GCM1, PAX7, ZNF770, DMRT1, POU4F1, ZNF319, ZSCAN5B, SP5, ZNF611, FOXF2, PDX1, PAX6, ZNF547,
THAP11, ZNF197, ZNF25, ZNF662, ZNF546, ZNF83, ZNF621, POU4F2, FOXD2, ZNF347, ZNF639, ZNF521, ZBTB7C, ZKSCAN2, ZNF300, ZNF239, ZNF263, ZNF14, TCF21, IRF2BP1, ZNF16, ZNF182, ARID4B, ZNF224, PAX9,
ZNF549, ZKSCAN4, LEUTX, ZBTB40, ISX, ZNF302, PASD1, TFDP2, PRDM15, ZFP82, ZNF761, TLX2, NPAS1, ZSCAN9, ZNF350, VGLL3, ZNF275, CUX2, ZMIZ2, HOXA10, ZNF568, PAX3, SALL3, ZHX2, BARX1,
ESR2, TFAP4, EBF4, HMX2, KLF4, HOXC10, DUX1, DLX2, ZNF420, VENTX, ZNF12, KLF18, NR5A2, ZKSCAN5, NFIA, ZBTB24, FOXD4L1, NANOG, ZNF208, NPAS4, ZNF681, ZNF79, ZNF846, NPAS3, BAZ2A,
ZBTB42, HOXD13, ZNF205, TOX3, ZXDB, ZNF93, ZNF575, NKX2-8, MED29, JADE1, ZNF254, HSFX3, SIX4, NKX3-1, FOXI3, VAX1, TBX15, DUX3, ZNF20, ZBED6, ZNF789, ZXDA, DMBX1, ZSCAN5C, LBX2,
MSL3B, CDC5L, NACC2, HOXA7, DUX4L5, GLI3, RAX, ZNF398, ZNF726P1, KLF14, EGR2, LBX1, ZNF23, MSGN1, ZNF496, ZNF124, ZNF518B, MORF4L2, ZNF883, MESP2, ZKSCAN8, PAX2, ZNF169, IRF6, THAP1,
ZNF649, RCOR3, ESRRG, EMX2, ZNF786, ESR1, ZNF184, ZSCAN20, ZNF552, DMRT3, ZNF133, ZIC2, ZNF805, TBX20, MLLT10, ZNF132, FOXB1, ZNF644, FOXL1, POU6F1, CSRNP2, ZNF551, CC2D1B, STAT4, RRP1,
ZSCAN10, FOXF1, ZNF705B, ZNF777, MAMLD1, RUVBL2, ZFX, TFEC, ZNF501, ZNF287, ZNF165, NKX2-2, HIVEP3, ZNF784, ZSCAN16, ZNF212, NPAS2, MSX2, NR6A1, ZNF850, ZNF793, MITF, DPRX, ZNF669, ZNF565,
PSMD10, ZNF322, FOXP2, IRX2, E4F1, IRF8, EGR1, MEN1, ZNF70, NUPR2, DUX4L7, ZNF790, ZNF583, PYGO2, ZNF608, ZNF485, ZNF691, ZNF544, BARHL1, ZNF43, TOX4, MYPOP, KLF2, ZNF440, NKX2-6,
ZNF355P, DMRTA1, ZNF329, OTX2, MLXIP, DLX6, HIVEP2, ZSCAN12, ZNF493, HOPX, ZNF550, OVOL3, FOXD4L5, ZNF99, ZNF721, FOXB2, NANOGP8, ZNF729, ZNF620, PAX5, ZNF444, HOXA13, ZBTB18, ZSCAN26, HOXA6,
ZNF840P, ZNF660, SIX2, FOXO3B, DMRTA2, CREB3L4, PAX8, ATMIN, ZNF778, POU5F2, ZNF44, IKZF2, RFX4, ZNF189, SOHLH2, HSF2, KLF16, ZNF613, MXD4, ZIK1, ZNF514, ZNF160, JMJD1C, ZNF584, ZNF324,
ZFP37, IRF9, ZNF81, MSL3, ZNF32, ZNF615, NR2C1, LEF1, ZNF48, ZNF543, PLAGL2, ZNF775, DLX3, KLF11, TLX1, LMX1A, HOXA9, ZNF146, KLF8, PYGO1, ZFP42, BRDT, ZNF709, NTN1, PCBP3,
HOXB2, PHF20, ZNF595, FOXD4L4, ZNF844, IRX5, ZNF311, ZFP28, KLF3, ZNF30, TOX, POU4F3, NKX6-2, ZNF792, ZNF671, ZNF705A, ZNF28, ZNF697, SP9, ARGFX, ZNF705D, EMX1, GSC, ZNF821, DBX2,
TEAD1, ZNF853, NFIX, ZFP69, TLX3, FIGLA, POU5F1B, PGR, BRWD3, ZNF438, LOC124905412, ZNF860, NANOGP1, ZNF570, NOTO, ZNF571, ZNF785, ZNF283, ZNF470, FOXC2, FERD3L, ZNF655, ZNF517, PIAS2, ZNF776,
TBX21, ZFP92, ZFP62, ZNF433, TCF24, TFDP3, PRDM2, ONECUT2, ZNF483, ZNF585A, PPP1R13L, ZNF879, ZNF573, LCORL, ZNF181, PRRX2, HOXB6, SOX5, ZNF771, IRF2BP2, TFE3, SMAD4, ZNF416, ARID4A, ZIC4,
NKX1-1, MGA, ZNF865, MTDH, PAX4, HOXA2, HAND2, IKZF1, ZNF564, DUX4, NFIC, EGR3, PURB, ZNF627, SP110, TNIP1, WDR5B, ZBTB41, HOXD10, ZNF654, ZNF829, NKX6-3, PITX3, ZNF454, RREB1,
HOXC9, ZNF35, HNRNPK, NR3C1, ZNF417, RFX1, TCF3, TCF4, EVX2, ZXDC, LHX2, ZNF358, FOXD4L6, SMAD1, VSX2, ASCL5, EN1, MSC, ZNF574, ZNF391, NR4A1, GLIS1, SOX13, ZNF766, FOXD3,
FOXP4, ZBTB8A, LCOR, ZBTB3, ZSCAN2, ARX, ZNF174, ZBTB43, ZNF395, VGLL1, DUX5, EBF1, HOXD11, NCOA7, ZNF597, GFI1B, ZNF705EP, ZNF670, ZNF266, FOXA1, ZNF225, ZNF768, SP6, KAT6A, RFX3,
HIVEP1, HMX1, ZNF528, ZNF345, POU2F1, PCGF3, YEATS4, ZNF34, LHX6, PCGF6, SHOX2, ZNF7, RLF, KLF6, TPRX2, SP140L, MECOM, ZNF823, ZNF334, SP8, ZNF264, NTN3, ARID5A, NKX2-5, ZNF530,
ZSCAN22, TRIM24, DUX4L6, DUX4L3, HOXA11, ALX3, ZNF534, SALL1, ZNF337, ZNF569, CREM, SUPT20HL1, POU1F1, RFXAP, ZNF75A, ZNF3, CC2D1A, LHX5, ZNF484, ZNF69, MYC, ZNF71, USP51, ZFP30, MIXL1,
SOX6, POU2F2, ZNF599, PCBP4, RAX2, SCX, MXD1, PROP1, LHX8, ZNF248, ZNF487, EVX1, ZNF700, FOXJ1, ZNF787, ZNF875, FOXJ3, ARID5B, ZNF91, TFEB, ZNF426, ZNF677, ZNF142, KLF13, ZNF765,
BRWD1, TNIP3, PURA, ZNF213, PROX2, MXD3, MYCL, ESRRA, ZNF362, HAND1, LIN9, ZNF274, DUX4L9, ZSCAN21, ZBTB8B, EBF3, HOXD9, ZSCAN18, MED31, ANKRD1, ZNF136, CARF, RORB, ZNF561, ZNF630,
GCM2, IRX1, ZNF382, TSHZ2, SUPT20H, CRX, HESX1, DACH1, ZNF764, LHX4, DUX4L2, CREB3L3, HOMEZ, ZNF408, ZNF577, ZNF250, ZNF891, ZSCAN29, MYNN, DMRTB1, BRPF1, DUXA, RFX6, TSHZ3, PHF6,
HOXB5, WIZ, ZNF500, HMX3, MLXIPL, ZNF548, ZNF497, NR4A3, PRDM14, KLF1, RHOXF2, SMAD7, FOXL3, NACC1, ZNF101, OVOL2, ZNF439, TRPS1, ZNF880, CREB3L1, CTBP2, NFIB, PRDM1, ZNF878, BRD3,
ZNF471, ZFY, FOXI2, SP3, STAT6, ZNF616, DMRT2, FOXK1, KLF10, ZNF18, ZNF137P, DLX5, ZNF80, CREB5, GBX1, NR5A1, ZNF404, DACH2, ZNF607, NKX2-4, ZNF77, ZNF8, ZNF384, ZBTB48, FOXD1,
ZNF852, ZNF24, MEOX2, OTX1, CREB3L2, IKZF4, ZNF177, ZNF672, ZNF567, FEZF1, ZNF540, NKX2-1, RRP1B, ZNF701, RCOR1, ZNF813, ZNF594, SIX1, ZSCAN31, DBX1, HOXD8, FOXE3, TADA1, TEAD2, ZNF75CP,
HSF4, TCF23, CPHXL2, ZNF563, ZKSCAN7, TWIST1, ZNF17, ZNF888, ZNF556, ZNF316, KDM3B, ZNF425, SLC2A4RG, BARX2, ZNF892, MLLT6, MEOX1, ZNF57, ZIC1, JADE3, ZNF580, ZNF215, ZNF354B, ZNF467, PRRX1,
PROX1, RCOR2, ZSCAN25, ZNF527, TBXT, MAFA, ZNF699, SIX5, LMX1B, BSX, ZNF211, ZNF227, ZNF445, ZNF541, TNIP2, HOXC8, ZBED1, ZBTB7B, ZNF837, HOXB13, DLX4, ZNF343, HINFP, ZNF610, ZSCAN1,
TOX2, ZFP1, ZNF449, MAMSTR, ZNF394, ZNF180, ZNF251, ZNF614, CPHXL, BRD1, ZKSCAN1, ZBTB21, MESP1, ZNF74, ZNF112, CTCF, EGR4, SUPT20HL2, ZNF816, PTF1A, ZNF529, ZNF304, TBX6, NKX6-1, ZKSCAN3,
LOC122539214, FOXL2, HSFY1, ZNF524, ZNF260, IRX4, DRGX, SPEN, ZNF480, ZNF558, ZNF397, KAT6B, ZSCAN4, FOXJ2, TWIST2, HOXA3, GPS2, ZNF461, MORF4L1, ZNF559, ZNF37A, MYCLP1, NKX2-3, FOXI1, HOXD3,
ZBTB5, RHOXF2B, ZNF226, ZNF772, PHF20L1, IRF4, PCGF5, ZNF582, ZNF418, ZNF585B, ZNF560, AHRR, DMTF1, TSHZ1, RHOXF1, TBX22, TBX18, USF2, TBR1, LHX9, MRGBP, ZNF320, ZSCAN5DP, ZNF835, FOXC1,
MNT, HOXB8, ZNF674, ZNF629, POU6F2, ZNF232, ZNF286A, IRF5, MLX, FUBP1, ZNF446, ZNF587B, FOXD4L3, KDM3A, ZNF429, TBX5, ZFP90, NR4A2, CSRNP3, PRDM11, ZSCAN23, SALL4, ANHX

Genes annotated directly: involved in, IEA (137):
- ADNP2 (ADNP homeobox 2)
- AMBRA1 (autophagy and beclin 1 regulator 1)
- ASCL1 (achaete-scute family bHLH transcription factor 1)
- ASCL2 (achaete-scute family bHLH transcription factor 2)
- BCL11B (BCL11 transcription factor B)
- CCND1 (cyclin D1)
- CCNK (cyclin K)
- CCNL1 (cyclin L1)
- CCNL2 (cyclin L2)
- CCNQ (cyclin Q)
- CCNT1 (cyclin T1)
- CCNT2 (cyclin T2)
- CDK1 (cyclin dependent kinase 1)

Identifier: GO:0006357
Synonyms: regulation of transcription from Pol II promoter; regulation of transcription from RNA polymerase II promoter
Parent terms: is a regulation of DNA-templated transcription
Regulates: regulates transcription by RNA polymerase II
Child terms with annotated genes: negative regulation of transcription by RNA polymerase II (953); carbon catabolite regulation of transcription from RNA polymerase II promoter (1); positive regulation of transcription by RNA polymerase II (1161); regulation of transcription initiation by RNA polymerase II (79); regulation of snRNA transcription by RNA polymerase II (10)
